Organism: Rattus norvegicus
Source: Gene Ontology annotations
Aspect: cellular component
Evidence codes: IBA biological aspect of ancestor; IEA electronic annotation; ISO sequence orthology; ISS sequence or structural similarity

Genes annotated directly (8):
- Vdac1 (voltage-dependent anion channel 1): part of, ISS; ISO
- Spg7 (SPG7 matrix AAA peptidase subunit, paraplegin): part of, IEA
- Slc25a5l1 (solute carrier family 25 member 5 like 1): part of, IBA
- Slc25a31 (solute carrier family 25 member 31): part of, ISO
- Ppif (peptidylprolyl isomerase F): part of, ISS; IBA; ISO
- Bax (BCL2 associated X, apoptosis regulator): part of, ISS; ISO
- Slc25a4 (solute carrier family 25 member 4): part of, ISS; IBA; ISO
- Slc25a5 (solute carrier family 25 member 5): part of, ISS; IBA; ISO

GO term: mitochondrial permeability transition pore complex
A protein complex that connects the inner and outer membranes of animal mitochondria and acts as a pore that can open transiently to allow free diffusion of solutes between the mitochondrial matrix and the cytosol. The pore complex is formed of the voltage-dependent anion channel (VDAC), the adenine nucleotide translocase (ANT) and cyclophilin-D (CyP-D).
Identifier: GO:0005757
Synonyms: mitochondrial PT pore complex; MPTP complex
Parent terms: is a pore complex; is a mitochondrial protein-containing complex; part of mitochondrial envelope
